Organism: Homo sapiens
Source: Enrichr library Cancer Cell Line Encyclopedia
Set type: genes highly expressed in a cancer cell line relative to other lines
Resource: https://portals.broadinstitute.org/ccle/home

Genes (332):
XK, CRYBA2, ASIC2, MIA3, C9orf152, MYT1, EPS8L3, ST6GALNAC1, A1CF, RAB37, DLL3, SGSM1, VTN, LOC100130894, STXBP5, FRMPD3, VAPB, DCAF10, VGF, SLC45A3, SERPINA1, LOC100652843, SIRT6, HIGD1A, LRP5L,
AKR7A3, NR0B2, ESYT3, LOC404266, PROX1, RSPO1, TFF2, LOC100652770, APOM, SAXO5, CEACAM5, SLC35D3, HNF1A, TACR2, CACFD1, SLC18A1, CAPN5, SERPINA10, CCK, RDH10, RBBP8NL, ZSWIM5, RFX6, ISX, SEC23B,
MS4A8, DNAJC3-DT, YPEL4, TULP4, LRP5, HES2, CAMSAP3, IL20RA, NXPE4, CREB3L1, LINC00261, TLE3, GNRH2, EPHA10, SIX2, ITLN1, SOX14, TMEM163, SPRED2, SDK1, RIMBP2, DQX1, BCAS1, SP5, LTBP4,
F5, REG4, POLM, DGKQ, ADAM28, CACNA1H, TFF1, PTPRA, UBE2R2, TM4SF5, LGALS4, PIGT, AIFM3, LOC100506929, HAR1A, NTS, ST18, BPIFA2, TDP2, UNC13A, LOC100507274, HCG11, DIP2C-AS1, MGAT4A, OSBP2,
FOXA3, HTR2A, BSN, RANBP3, RGS7, NAPB, ORMDL3, LOC146336, B3GALT2, SEMA3E, SACK1E, GMDS, CLRN3, TLDC2, TMEM181, SFI1, MYO7A, B3GNT6, YAE1, TMEM176A, CHN2, LOC401022, SLC33A1, GRIN2C, CALY,
GOLGA7B, EPHA4, ATG9B, C17orf100, BPIFB2, SYP, SYT7, HPN, MEP1A, LOC641365, C2CD4A, ANXA13, SPATA6, MUC2, LOC100506860, SBSPON, MYO7B, GPR153, TRAPPC9, CTF1, NTSR1, SCRT1, STIM2, RIMKLA, CRTC1,
KLK1, LINC00112, MOGAT3, ARHGEF38, ANG, KCNF1, BPIFB1, LCK, KLHL35, ERN2, HOXB9, OTULINL, TMPRSS12, CGNL1, ATP4B, BSND, ATOH1, DEDD2, USH1G, FREM1, SLC17A9, AZGP1, WNT4, PTGDR2, LINC00589,
ACE, CLDN18, HES7, LOC441179, HEPACAM2, CAPN9, LOC389332, MIER2, RNASE4, HOXA11-AS, LOC100128496, SLC1A7, MST1, SIDT1, HOXB8, SLC22A23, DOCK6, BAG1, GUCY2C, MARF1, PTPRH, SMPD3, CRISP3, CHMP5, AGRP,
GABRA2, TFF3, HOXD1, PRSS3, LOC100127888, AOC1, UGT2B15, MEIS3, MSMB, FAM131B, FLJ35390, FCGBP, ARHGEF4, HDAC11, CHRNB2, PTPRN2, PLA2G12B, R3HDM4, CA8, FGF14, TMEM176B, LOC100129794, CFAP65, AZGP1P1, KCNH8,
FZD10-AS1, ALPK3, C2CD4C, TRAPPC12, SPOCK2, PRAC2, LOC646627, GRIP2, VIL1, MC4R, IL23A, MYOM3, GOLT1A, SPNS2, CA9, SOX30, RAP2A, LOC728730, JPH1, FOXP4, CHGB, GALNT5, SHC2, STX1A, SMIM24,
SSUH2, MPV17L, MUC5B, BTG1, NEURL1, HID1, TM9SF4, LGI2, SYTL5, TMEM198, DYNLRB1, ESPN, PRSS36, TMEM212, PTK6, PIWIL1, PGPEP1, CNTD1, SKAP1, KLK12, PPP1R36, DISP2, TRIM15, EGR3, LOC100507513,
FOXA2, EPHB3, OBP2A, LDB3, PHGR1, CEACAM1, CYP3A5, HS3ST5, LOC145837, LY6G6E, LOC400940, RPH3AL, NPW, SEZ6L2, SLC4A11, UCKL1, LOC100506161, ARHGEF16, PRSS3P2, NLRP6, KLHL32, LFNG, PAH, CAPN8, MAP4K3,
HNF4A, PPP2R5C, THPO, PRSS1, FZD10, MCF2L, RANBP2, TAF1A, C1QTNF1, MMP10, FIBCD1, SPHK2, GRPR, IL1RAPL2, ATP2C2, B3GNT3, KCNH2, BCL2L10, SYT13, ARFGEF3, HNF4G, IHH, PLCB1, NKX2-3, MYO15B,
INSM1, TMEM61, LOC440356, KCNG3, ABCA17P, PIGZ, DLL4

Set: NCIH854 LUNG
